# PMC6331435-42003 2018 271 MOESM2 ESM.xlsx-Figure 6a-RPKM-KD AR

Organism: Homo sapiens
Source: Enrichr library Rummagene transcription factors
Set type: gene sets mined from supplementary tables of open-access papers
Resource: https://rummagene.com/

Genes (40):
ADAR AKAP1 DDX19B DDX47 DDX6 EIF2S1 EIF3D EIF3G EIF4B FUBP3 FXR1 G3BP1 HNRNPC HNRNPCL1 HNRNPCL2 HNRNPCL4 HSPD1 IGF2BP1 IGF2BP2 ILF2 MAGOH MATR3 PABPC1 PABPC3 PCBP1
PTBP1 PUS1 RBM15 RO60 SAFB2 SMNDC1 SRSF1 SRSF5 TARDBP U2AF2 UBE2L3 UBE2L5 UCHL5 UTP18 XRCC6

Study: PMC6331435
